Structure: posteromedial cortical amygdaloid nucleus
Species: Mus musculus
Database: Alliance of Genome Resources curated wild-type expression
Identifier: EMAPA:35700
Parent terms: is a amygdaloid nucleus; part of cortical amygdaloid nucleus
Aspect: anatomical structure

Genes expressed here (8):
- Epha5 (Eph receptor A5): (TS28, knock-in reporter) PMID:19326470
- Tafa1 (TAFA chemokine like family member 1): (TS28, knock-in reporter) PMID:32123192; (TS27, knock-in reporter) PMID:32123192
- Slc17a5 (solute carrier family 17 (anion/sugar transporter), member 5): (TS28, immunohistochemistry) PMID:16023578
- Lsamp (limbic system-associated membrane protein): (TS28, RNA in situ) PMID:24633737
- Tlr7 (toll-like receptor 7): (TS28, immunohistochemistry) PMID:22666391
- Adam11 (a disintegrin and metallopeptidase domain 11): (TS28, RNA in situ) PMID:12088751
- Gpr26 (G protein-coupled receptor 26): (TS28, RNA in situ) PMID:17363172
- Bcl11b (B cell leukemia/lymphoma 11B): (TS28, RNA in situ) PMID:15465497
